Organism: Rattus norvegicus
Source: Gene Ontology annotations
Aspect: molecular function
Evidence codes: IEA electronic annotation

Genes annotated directly (1):
- Hddc3 (HD domain containing 3): enables, IEA

GO term: guanosine-3',5'-bis(diphosphate) 3'-diphosphatase activity
Catalysis of the reaction: guanosine 3',5'-bis(diphosphate) + H2O = diphosphate + GDP + H+.
Identifier: GO:0008893
Synonyms: guanosine-3',5'-bis(diphosphate) 3'-diphosphohydrolase activity; guanosine-3',5'-bis(diphosphate) 3'-pyrophosphohydrolase activity
Parent terms: is a diphosphoric monoester hydrolase activity
